microRNA set: regulation of inflammatory response (GO:0050727)
Species: Rattus norvegicus
Database: miEAA, GO Annotations indirect mature

microRNAs (11):
rno-miR-290, rno-miR-9a-5p, rno-miR-127-3p, rno-miR-181c-5p, rno-miR-29a-3p, rno-miR-27a-3p, rno-miR-130b-3p, rno-miR-21-5p, rno-miR-141-3p, rno-miR-199a-5p, rno-miR-34a-3p
